Organism: Caenorhabditis elegans
Source: Alliance of Genome Resources disease annotations
Evidence codes: IEA electronic annotation

Associated genes (2):
- tfg-1 (Protein tfg-1): implicated via orthology, IEA based on TFG (Hsa)
- Y71A12B.10 (PB1 domain-containing protein): implicated via orthology, IEA based on TFG (Hsa)

Disease: hereditary spastic paraplegia 57
A hereditary spastic paraplegia that has material basis in mutation in the TFG gene on chromosome 3q12.
Identifier: DOID:0110809
Synonyms: autosomal recessive spastic paraplegia 57; autosomal recessive spastic paraplegia type 57; SPG57
Parent terms: is a autosomal recessive disease; is a hereditary spastic paraplegia
